regulation of signaling receptor activity (GO:0010469)
Danio rerio, FishEnrichr library GO Biological Process GeneRIF Predicted zscore

Set type: genes predicted for the term from their co-expression with genes already linked to it

Genes (60):
- abcc6a (ATP binding cassette subfamily C member 6a)
- adgrg1 (adhesion G protein-coupled receptor G1)
- aqp3a (aquaporin 3a)
- cav1 (caveolin 1)
- cavin1b (caveolae associated protein 1b)
- cbfb (core-binding factor subunit beta)
- ccr7 (C-C motif chemokine receptor 7)
- csrnp1a (cysteine and serine rich nuclear protein 1a)
- csrp1a (cysteine and glycine rich protein 1a)
- ctdsp2 (CTD small phosphatase 2)
- ctsk (cathepsin K)
- cxcl11.8 (C-X-C motif chemokine ligand 11, tandem duplicate 8)
- dlx4b (distal-less homeobox 4b)
- dusp6 (dual specificity phosphatase 6)
- fadd (Fas associated via death domain)
- fgf1a (fibroblast growth factor 1a)
- flna (filamin A, alpha (actin binding protein 280))
- frzb (frizzled related protein)
- gab2 (GRB2 associated binding protein 2)
- gfi1b (growth factor independent 1B transcriptional repressor)
- haus3 (HAUS augmin like complex subunit 3)
- hmgcs1 (3-hydroxy-3-methylglutaryl-CoA synthase 1 (soluble))
- ifng1 (interferon gamma 1)
- il7r (interleukin 7 receptor)
- ilk (integrin linked kinase)
- itchb (itchy E3 ubiquitin protein ligase b)
- jag1b (jagged canonical Notch ligand 1b)
- klf2b (KLF transcription factor 2b)
- lum (lumican)
- myb (MYB proto-oncogene, transcription factor)
- nfkb1 (nuclear factor of kappa light polypeptide gene enhancer in B-cells 1)
- nfkb2 (nuclear factor of kappa light polypeptide gene enhancer in B-cells 2 (p49/p100))
- nrp2b (neuropilin 2b)
- ntn5 (netrin 5)
- pdgfrb (platelet-derived growth factor receptor, beta polypeptide)
- piezo1 (piezo type mechanosensitive ion channel component 1 (Er blood group))
- pkd2 (polycystic kidney disease 2)
- polm (polymerase (DNA directed), mu)
- pomk (protein O-mannose kinase)
- ptgdsb.1 (prostaglandin D2 synthase b, tandem duplicate 1)
- rag1 (recombination activating 1)
- rpl3 (ribosomal protein L3)
- rpl5a (ribosomal protein L5a)
- runx1 (RUNX family transcription factor 1)
- runx2b (RUNX family transcription factor 2b)
- s1pr2 (sphingosine-1-phosphate receptor 2)
- septin9b (septin 9b)
- slc26a2 (solute carrier family 26 member 2)
- socs1a (suppressor of cytokine signaling 1a)
- stat6 (signal transducer and activator of transcription 6, interleukin-4 induced)
- tfap2c (transcription factor AP-2 gamma (activating enhancer binding protein 2 gamma))
- tgfb1a (transforming growth factor, beta 1a)
- tnfrsf1a (tumor necrosis factor receptor superfamily, member 1a)
- traf6 (TNF receptor-associated factor 6)
- trpv1 (transient receptor potential cation channel, subfamily V, member 1)
- twist3 (twist3)
- upk3b (uroplakin 3b)
- vegfc (vascular endothelial growth factor c)
- wasb (WASP actin nucleation promoting factor b)
- zap70 (zeta chain of T cell receptor associated protein kinase 70)
